Gene set: PS(20:4(5Z,8Z,11Z,14Z)/18:3(9Z,12Z,15Z))
Species: Homo sapiens
Database: Harmonizome dataset HMDB Metabolites of Enzymes
Link: http://www.hmdb.ca/metabolites/HMDB12436
Set type: metabolite
Association: protein-metabolite associations by manual literature curation
Measurement: association by literature curation

Genes (39):
- ANXA9 (annexin A9)
- ATP8A1 (ATPase phospholipid transporting 8A1)
- ATRX (ATRX chromatin remodeler)
- CAVIN2 (caveolae associated protein 2)
- CAVIN3 (caveolae associated protein 3)
- CPNE1 (copine 1)
- CPNE6 (copine 6)
- CXCL16 (C-X-C motif chemokine ligand 16)
- DGKA (diacylglycerol kinase alpha)
- DGKB (diacylglycerol kinase beta)
- DGKD (diacylglycerol kinase delta)
- DGKG (diacylglycerol kinase gamma)
- FNBP1 (formin binding protein 1)
- FNBP1L (formin binding protein 1 like)
- INPPL1 (inositol polyphosphate phosphatase like 1)
- JMJD6 (jumonji domain containing 6, arginine demethylase and lysine hydroxylase)
- MFGE8 (milk fat globule EGF and factor V/VIII domain containing)
- MOGAT2 (monoacylglycerol O-acyltransferase 2)
- PIK3C2A (phosphatidylinositol-4-phosphate 3-kinase catalytic subunit type 2 alpha)
- PISD (phosphatidylserine decarboxylase)
- PLA1A (phospholipase A1 member A)
- PLA2G10 (phospholipase A2 group X)
- PLCD3 (phospholipase C delta 3)
- PLSCR1 (phospholipid scramblase 1)
- PLSCR2 (phospholipid scramblase 2)
- PLSCR3 (phospholipid scramblase 3)
- PLSCR4 (phospholipid scramblase 4)
- PLSCR5 (phospholipid scramblase family member 5)
- PRKCA (protein kinase C alpha)
- PTDSS1 (phosphatidylserine synthase 1)
- PTDSS2 (phosphatidylserine synthase 2)
- SCARB1 (scavenger receptor class B member 1)
- SCIN (scinderin)
- SERINC1 (serine incorporator 1)
- SERINC4 (serine incorporator 4)
- SERINC5 (serine incorporator 5)
- SMPD3 (sphingomyelin phosphodiesterase 3)
- SMPD4 (sphingomyelin phosphodiesterase 4)
- TRIP10 (thyroid hormone receptor interactor 10)
